Gene list: clones
Species: Homo sapiens
Database: Harmonizome dataset GeneRIF Biological Term Annotations
Set type: biological term
Association: gene-biological term associations from literature-supported statements describing functions of genes
Measurement: association by literature curation

Genes (123):
ACSL3, ACTN4, AKT1, ARF1, ATRN, AURKA, BRAF, BRCA1, BTK, CA2, CAV1, CCL2, CCL20, CCND1, CCNE1, CCR7, CD19, CD274, CD300A, CD38, CD81, CDKL5, CDKN2A, COL1A1, CRLF2,
CTAG1B, CTAG2, CTLA4, CX3CR1, CXCL13, CXCL8, DCN, EBNA1BP2, EPOR, ERBB2, ESRRA, ETV6, FAS, FASLG, FBN1, FGFR3, FHIT, FLT3, FOXP3, GAD2, GATA1, GLO1, HEPH, HLA-A, HLA-B,
HLA-DPB1, HNRNPA2B1, HOXD13, HOXD9, IFNG, IGH, IL13, IL17A, IL1A, IL2, IL3, IL4, JAG1, JAK2, JUN, KCNH2, KIR2DL4, KIR3DL1, KIR3DL2, KMT2A, KRT10, LAMP1, LEPR, LRG1, LRRC32,
MAGEC2, MET, MLANA, MMP1, MMP11, MMP12, MMP14, MMP2, MMP9, MUC1, MYC, MYH9, NGFR, NKX2-1, NOTCH1, NT5C2, OGA, P2RY8, PCM1, PDX1, PIGA, PMEL, PPARGC1A, PTX3, RPS4Y1,
RUNX1, SIRT1, SMARCA2, SMC1A, SNRNP70, SOCS2, STAT3, STS, SULT1E1, TBX21, TERT, TGFB1, TGFBR2, TLR3, TNF, TP53, TRD, TYMS, TYROBP, UCHL1, VASP, VCAM1, WAS
